Organism: Homo sapiens
Source: Alliance of Genome Resources disease annotations
Evidence codes: IAGP association of genotype and phenotype; IEA electronic annotation

Associated genes (1):
- NSUN2 (NOP2/Sun RNA methyltransferase 2): implicated, IAGP | implicated via orthology, IEA based on Nsun2 (Dme)

Disease: autosomal recessive intellectual developmental disorder 5
An autosomal recessive intellectual developmental disorder that has material basis in homozygous mutation in the NSUN2 gene on chromosome 5p15.
Identifier: DOID:0081181
Synonyms: INTELLECTUAL DISABILITY, AUTOSOMAL RECESSIVE 5; Mental Retardation, Autosomal Recessive 5; MRT5; NSUN2-RELATED CONDITION
Parent terms: is a autosomal recessive intellectual developmental disorder
